# actriia

Organism: Homo sapiens
Source: Harmonizome dataset GeneRIF Biological Term Annotations
Set type: biological term
Association: gene-biological term associations from literature-supported statements describing functions of genes
Measurement: association by literature curation

Genes (8):
ACVR2A, ACVR2B, BMP2, BMP4, BMPR2, MIR195, RGMA, TGFBR3
